PD217833
Homo sapiens, Probes & Drugs

Targets (10):
- ALDH1A1 (aldehyde dehydrogenase 1 family member A1): biochemical pActivity 4.4
- AR (androgen receptor): cellular pActivity 5.0
- FTL (ferritin light chain): biochemical pActivity 4.45
- GFER (growth factor, augmenter of liver regeneration): biochemical pActivity 6.73
- KDM4E (lysine demethylase 4E): biochemical pActivity 4.5
- MAPT (microtubule associated protein tau): biochemical pActivity 4.8
- NPC1 (NPC intracellular cholesterol transporter 1): biochemical pActivity 5.5
- RAB9A (RAB9A, member RAS oncogene family): biochemical pActivity 6.1
- RORC (RAR related orphan receptor C): biochemical pActivity 5.2
- SMN1 (survival of motor neuron 1, telomeric): biochemical pActivity 4.95
